# MCR

Organism: Caenorhabditis elegans
Source: WormBase anatomy annotations

Pharyngeal neurons that synapse onto marginal cells

Genes expressed here (18):
- tyra-2 (Tyramine receptor tyra-2): WBPaper00026606
- ceh-19 (Homeobox protein ceh-19): WBPaper00041911; WBPaper00060123 | enriched, WBPaper00061340; WBPaper00061651
- inx-3 (Innexin-3): WBPaper00034741
- nhr-239 (Nuclear receptor domain-containing protein): enriched, WBPaper00061340 | uncertain, WBPaper00041200
- ins-10 (INSulin related): WBPaper00045249 | enriched, WBPaper00061651
- flp-2 (SPREPIRF-amide): WBPaper00024197; WBPaper00041911
- tmc-1 (Transmembrane channel-like protein 1): WBPaper00046467 | enriched, WBPaper00061340
- rig-5 (Ig-like domain-containing protein): WBPaper00033047 | enriched, WBPaper00061651
- rig-6 (Contactin rig-6): WBPaper00033047 | enriched, WBPaper00061651
- ceh-48 (One cut domain family member): WBPaper00060123 | enriched, WBPaper00061340
- ceh-34 (Homeobox protein ceh-34): WBPaper00037049; WBPaper00060123 | enriched, WBPaper00061340; WBPaper00061651
- glr-8 (Ionotropic glutamate receptor L-glutamate and glycine-binding domain-containing protein): WBPaper00004567 | enriched, WBPaper00061340
- exc-7 (RRM domain-containing protein): WBPaper00058767 | enriched, WBPaper00061340; WBPaper00061651
- lgc-38 (Gamma-aminobutyric acid receptor subunit beta): WBPaper00050266
- mpz-1 (PDZ domain-containing protein): WBPaper00028370
- inx-7 (Innexin;Innexin-7): WBPaper00034741
- unc-17 (Vesicular acetylcholine transporter unc-17): WBPaper00045312; WBPaper00049020
- flp-21 (GLGPRPLRF-amide): WBPaper00006174; WBPaper00024197 | enriched, WBPaper00061651

Genes expressed here: WBPaper00060123 (13):
- ceh-100 (Homeobox domain-containing protein)
- ceh-18 (Homeobox protein ceh-18;POU domain protein)
- ceh-21 (Homeobox protein ceh-21)
- ceh-30 (Homeobox protein ceh-30)
- ceh-38 (Homeobox protein ceh-38;One cut domain family member)
- ceh-39 (Homeobox protein ceh-39)
- ceh-41 (Homeobox domain-containing protein)
- ceh-44 (Homeobox protein cut-like ceh-44)
- ceh-58 (Homeobox domain-containing protein)
- ceh-74 (Homeobox domain-containing protein)
- ceh-82 (Homeobox domain-containing protein)
- ceh-88 (Homeobox domain-containing protein)
- ceh-89 (Homeodomain-only protein)

Genes expressed here: enriched, WBPaper00061340 (271):
ceh-2, egl-18, unc-83, ubc-17, cpn-1, dnj-25, unc-31, str-173, F45E1.1, T23F2.4, R09E10.5, T25D10.4, pqn-36, dnj-16, Y66D12A.24, C53A5.11, lat-1, lgc-27, unc-53, hsp-16.48, C48D1.1, ric-19, trh-1, nhr-136, gpx-3,
fbxb-3, ZK1290.14, Y73F8A.5, Y39G10AL.1, tsp-13, R12B2.2, mnm-2, hmbx-1, glb-3, T25B9.3, vet-2, F52G3.5, cyn-17, C14A11.9, rep-1, C05G5.1, Y64G10A.7, lgc-47, mob-3, W06F12.3, gst-11, syd-9, C30G12.1, fbxa-137, ssp-28,
cutl-13, W05H5.1, srh-211, K07H8.12, T25F10.4, Y48G1C.6, sto-4, clec-225, spp-7, F13H8.11, ZC443.2, rbg-1, K02E10.6, nhr-15, his-29, gogo-1, W01C9.1, col-132, glr-7, elmd-1, Y37E11B.10, eat-5, mrpl-45, T11F9.22, fbxb-29,
pqn-73, lgc-7, F53H4.4, srr-4, lgc-6, T07D4.2, Y62E10A.20, nmgp-1, ttr-40, Y51H7C.10, clec-187, spe-51, W09D10.4, F44E5.4, H03E18.2, egl-46, C50B8.6, egrh-2, F58D5.3, lgc-40, bcc-1, F30F8.5, fbxa-206, F26E4.7, crb-3,
spp-25, F57B1.6, cdh-3, idpc-7, zig-5, degt-1, C09D4.2, R13H4.7, M01H9.2, Y49E10.30, Y37D8A.16, hlh-11, F07C3.9, aqp-5, nhr-35, AH9.6, del-7, W06F12.2, C34D1.4, his-55, cyld-1, mlc-6, F49H12.3, npr-20, lon-2,
ZK287.1, T28A8.3, F56D5.5, Y82E9BL.5, M05B5.7, R05H5.7, irld-8, flp-32, cest-32, gipc-2, R12H7.4, spe-15, unc-86, twk-11, F14D7.2, gldi-7, C50B8.4, F44E5.5, hsp-16.2, fbf-2, twk-23, cpb-2, M153.5, srh-125, F21D9.1,
kqt-2, sgnh-1, Y73B6BL.270, syd-1, Y57G11C.22, F25H9.2, rnh-1.2, M195.2, nep-12, F38A1.13, sdz-38, F26F12.3, F46C5.2, his-37, sto-6, acc-1, acr-10, egl-9, C30A5.4, hil-7, glit-1, nhr-125, T28C6.10, fbxb-77, lgc-29,
inx-6, zig-8, lgc-1, hrg-14, cest-19, ZK813.6, srt-69, F19C6.4, Y39G10AR.15, gadr-2, F31D4.8, lem-2, F55C5.10, F41C3.8, ZK616.1, Y32H12A.1, del-8, mgl-1, W05B2.2, T02E9.5, gipc-1, C52E2.2, his-62, ZC416.2, nlp-43,
his-41, ptl-1, let-522, gur-3, W01C8.5, rig-3, clec-193, R11.4, mec-12, clec-84, snt-4, C10G8.2, C05D10.4, eat-6, syx-2, vet-1, wht-6, fbxb-88, Y37A1A.4, hsp-16.41, cka-2, pgp-14, nhr-183, Y51A2A.16, nssp-40,
Y70C5C.1, R02F2.4, fbxb-46, Y71G12B.31, F26F2.8, ttr-54, W10C8.6, ZK1010.8, W06H8.2, ave-1, bam-2, hlh-14, htrl-1, igcm-4, T22B2.1, ceh-45, inx-20, mina-1, pqn-8, ptrg-1, Y71G12B.35, F36H5.17, B0393.5, nspb-11, Y53F4B.12,
R05D7.3, alr-1, flp-15, abt-2, ZK836.3, tph-1, R10H10.4, ttyh-1, znf-474, ubc-22, Y53F4B.62, F31E3.12, F35G2.3, F28F9.3, gmeb-2, hum-6, C05C9.1, chil-23, glb-19, C32E8.4, dmsr-2

Genes expressed here: enriched, WBPaper00061340; WBPaper00061651 (22):
F56C9.8, F13H10.6, F29B9.5, iglr-3, kin-36, lim-9, lntl-1, unc-18, pugs-6, F54G2.1, ric-4, lgc-33, Y72A10A.1, ser-7, lag-1, twk-43, F28F5.4, eya-1, maph-1.3, ZK757.1, F38B7.3, F55D12.5

Genes expressed here: enriched, WBPaper00061651 (118):
nanp-1, snt-3, ND6, unc-129, nosr-1, skr-2, ran-1, pho-8, hsp-90, sfrp-1, txt-13, tba-2, rps-15, let-858, dhrr-1, snt-1, hsp-4, nte-1, his-72, nssp-41, gpcp-2, vdac-1, MTCE.7, nkcc-1, rps-26,
rpl-10a, cal-4, rpl-4, psd-1, cca-1, myrf-1, C30E1.9, C53C7.5, kcnl-4, rpl-13, gst-5, R01H2.7, rpl-37A, F14B6.2, rps-3, rpl-38, rpl-3, Y38H6C.20, rpl-5, cla-1, C46C2.3, F13H10.1, H04M03.12, rpl-7, hsp-16.11,
nhr-236, Y43F8B.1, C50C3.5, vab-1, hsp-110, pbo-1, sto-1, ncs-6, F40H3.1, gpc-2, rps-9, K11H12.8, rpsa-1, rpl-11.2, Y9D1A.2, efn-2, mig-10, nssp-70, rrn-3.56, best-9, rpl-37.2, rpl-8, nssp-13, hmg-11, rpl-10L,
C17G10.7, tbx-2, tos-1, R107.5, F13D2.1, C54E4.4, rps-27A, rps-4, rps-7, ZK1320.13, rrn-3.1, rab-3, rps-5, R07B1.11, B0361.4, rpl-24, nssp-90, F52E4.5, rack-1, skr-1, C08G9.1, ubq-2, unc-9, cyn-7, anc-1,
rpl-18, unc-41, rpl-35, lin-42, rpl-39, sul-2, dig-1, T15B12.1, rps-13, twk-30, snb-1, rplp-0, cpx-1, C05G5.7, F48A9.2, F13C5.5, crt-1, W05H12.1

Identifier: WBbt:0004461
Parent terms: is a MC neuron
